# L-glutamate transmembrane transporter activity

Organism: Candida parapsilosis CDC317
Source: Gene Ontology annotations
Aspect: molecular function
Evidence codes: IEA electronic annotation

Enables the transfer of L-glutamate from one side of a membrane to the other. L-glutamate is the anion of 2-aminopentanedioic acid.

Genes annotated directly (1):
- CPAR2_808640 (uncharacterized protein): enables, IEA

Identifier: GO:0005313
Parent terms: is a dicarboxylic acid transmembrane transporter activity; is a acidic amino acid transmembrane transporter activity; is a L-amino acid transmembrane transporter activity
